Organism: Caenorhabditis elegans
Source: WormEnrichr library Phenotypes WormBase 2018
Set type: genes associated with a phenotype

Genes (210):
rho-1, cars-1, hmgs-1, plrg-1, fars-1, smgl-1, cars-2, npp-12, his-68, knl-2, pcn-1, tads-1, B0250.3, mup-2, orai-1, rnr-2, mcm-6, pas-3, pab-1, his-44, rga-3, npp-13, ostd-1, fdps-1, srpa-68,
inx-9, hmgr-1, cct-5, snr-4, ints-4, npp-10, rpt-5, ptc-1, emr-1, his-61, inx-14, chs-1, cdc-25.1, teg-4, plc-1, his-46, Y51A2A.4, vha-11, arp-11, pbs-5, npp-3, pbs-1, vha-4, atad-3, vha-9,
rme-2, let-70, eif-2beta, stt-3, lem-2, noah-2, F38A1.8, sec-16A.1, atln-1, cdl-1, gck-1, vha-2, F49C12.12, vha-1, pat-10, pas-5, lin-3, cgh-1, ect-2, unc-85, rpb-2, arf-1, tba-1, wee-1.3, uaf-2,
his-11, cdc-48.2, pes-8, rps-5, inx-8, vha-10, ttr-14, noca-1, cyb-3, rpl-4, rpl-6, osgn-1, ostb-1, hrpr-1, air-2, copd-1, vha-8, unc-45, rpt-3, his-16, his-65, snr-1, cyk-4, cdk-1, cap-1,
uba-1, syx-4, vha-19, lpin-1, cct-4, his-12, vha-13, puf-3, dhc-1, hcp-3, lam-1, mdt-15, bir-1, skp-1, ubq-1, rei-2, cdc-48.1, rpl-8, klp-19, pcf-11, pas-4, his-47, hel-1, pat-4, erfa-1,
rab-11.1, ccm-3, pas-6, pat-3, snap-1, ctps-1, rpn-3, mog-7, nmy-2, ran-2, his-57, ran-3, pbs-2, paa-1, eef-1A.1, snr-2, rbx-1, ify-1, fasn-1, rpn-7, acs-1, sec-61.A, ykt-6, rrsr-1, his-13,
act-5, unc-32, vha-14, his-43, Y57E12AL.6, tln-1, act-4, tbg-1, ifet-1, plc-3, rnr-1, ran-1, ned-8, lmn-1, F21D5.7, rpl-24, rpt-4, rps-24, ccf-1, rpl-19, spcs-3, csn-6, kin-19, rpn-1, his-15,
hsp-1, ima-3, vha-12, lin-41, rpn-2, his-56, T07A9.14, snr-6, vha-16, spcs-2, his-64, mpk-1, rpn-6.1, rplp-0, rpt-1, sftb-1, his-42, his-9, trcs-1, npp-20, npp-7, apb-1, syf-3, sly-1, rab-1,
his-25, szy-4, rps-6, sec-23, mdt-17, ptc-2, cct-6, sar-1, copb-2, pars-1

Set: chromosome condensation variant WBPhenotype:0001361
